MOLIDUSTAT
Homo sapiens, DGIdb

Targets (4):
- EGLN1 (egl-9 family hypoxia inducible factor 1): inhibitor; ChEMBL
- EGLN2 (egl-9 family hypoxia inducible factor 2): inhibitor; ChEMBL, GuideToPharmacology
- EGLN3 (egl-9 family hypoxia inducible factor 3): inhibitor; ChEMBL, GuideToPharmacology
- RAB4B-EGLN2 (RAB4B-EGLN2 readthrough (NMD candidate)): TTD
